Organism: Bos taurus
Source: Gene Ontology annotations
Aspect: biological process
Evidence codes: IEA electronic annotation; ISS sequence or structural similarity

Genes annotated directly (1):
- MYH9 (myosin heavy chain 9): involved in, ISS (has input UniProtKB:P13020); IEA

GO term: negative regulation of actin filament severing
Any process that stops, prevents or reduces the frequency, rate or extent of actin filament severing.
Identifier: GO:1903919
Synonyms: down regulation of actin filament severing; down regulation of F-actin severing; down-regulation of actin filament severing; down-regulation of F-actin severing; downregulation of actin filament severing; downregulation of F-actin severing
Parent terms: is a negative regulation of cellular process; is a regulation of actin filament severing
Regulates: negatively regulates actin filament severing
